# vacuolar proton-transporting V-type ATPase complex

Organism: Nakaseomyces glabratus CBS 138
Source: Gene Ontology annotations
Aspect: cellular component
Evidence codes: IEA electronic annotation

A proton-transporting two-sector ATPase complex found in the vacuolar membrane, where it acts as a proton pump to mediate acidification of the vacuolar lumen.

Genes annotated directly (1):
- CAGL0F08987g: part of, IEA

Further genes annotated to more specific terms (1):
VMA13

Identifier: GO:0016471
Synonyms: vacuolar hydrogen-translocating V-type ATPase complex
Parent terms: is a proton-transporting V-type ATPase complex; part of vacuolar membrane
Child terms with annotated genes: vacuolar proton-transporting V-type ATPase, V1 domain (1)
